# ZNF257 (zinc finger protein 257)

Organism: Homo sapiens
Source: ChEA3 tissue library, heart
Content: genes co-expressed with the factor in samples of this tissue

Co-expressed genes (300):
ENKUR, RP11-209M4.1, CXCR2P1, SHLD2P2, RP11-278L15.6, GAPDHP67, FAAP24, CLEC4E, RPS7P1, BTK, LIMS3, ANKFN1, FBXO41, RP11-307A17.2, LMTK1, ADAP1, CYP4F3, R3HCC1L, ITPKC, UPF3B, PDE11A, GCA, P2RX1, TOM1L1, DCDC2,
MACIR, GTF2H2C, EVA1C, FAR2P2, MICALL2, RHPN2, KCTD21, PHF8, D2HGDH, ZC3H4, AXIN1, PEX6, MCTP1, AP1M1, ZNF382, AMT, GNAO1, FGFR1OP2, TUT7, UBE2W, ZNF142, TNFRSF1B, NHSL3, PLEKHJ1, FBRS,
RAP2B, TLE3, STK17A, RNF24, IDE, SLC45A4, KIAA2013, TNPO3, EPHA7, RFC1, SEMA4B, DERL1, BCOR, LOC102724594, RHOF, FYB1, OSTM1, TRAPPC1, NBEA, REPS2, TOX4, SMG7, SENP3, SLC39A10, COPZ1,
MRPS25, DHX33, GRK6, ISYNA1, PDHX, RBM12B, TTC7B, UBE2D2, TANC1, ROCK2, NRGN, CHD1, PKNOX1, KCTD20, CKAP2, PPP6R3, GSK3B, LCOR, CAVIN2, MARCHF7, MTURN, ASAP1, DCTN2, MTPN, ADNP,
NAA50, CHP1, MGAT1, RC3H2, GFI1B, LRBA, ETS1, ILF3, USP24, SPECC1, BRD3, SYNCRIP, HCFC1, ZBTB4, SRSF10, ATAD5, GOLM2, STAG2, TMEM259, BNIP3L, TMTC1, DNM3, SLC7A1, MAST4, DNAJB6,
HACD3, CUX1, UBR4, TUBB1, XPR1, RAD23B, RAD21, PATJ, DHCR24, ITGA2B, SPINT2, DHX9, C3orf62, PTBP1, RBM8A, SERINC3, MAP1LC3B, TBL1XR1, MARCKSL1, VCL, ATP5MC3, PTPRJ, NOP53, RBPMS, CDC42SE2,
PGD, GNAI3, GRN, HINT3, G3BP2, ARHGDIB, NFX1, PDLIM1, LAMP1, VMP1, RBM20, MTRNR2L4, CLU, ZNF75A, ITGB3, CCAR1, ERICH3, ADCY9, DDX3X, ABCC3, CCNL1, NAP1L1, HNRNPA3, YBX1, MORF4L2,
GCNT1P2, CTB-179I1.1, AC114760.1, SLC66A2P1, RFKP1, AC000111.5, AC007253.1, TRBV25OR9-2, ACTR3BP4, CTD-2151A2.2, RP11-72I18.1, MTND4P1, RP1-52J10.9, CNN2P7, DYNLL1P6, CTD-2272G21.1, FAM8A5P, OR51N1P, OR51S1, IFNWP15, RP11-440D17.2, RP11-505K1.1, OR51A6P, OR10U1P, SOCS2P2,
OR5AM1P, USP12PY, RP4-777G9.1, IGKV2D-36, RP11-492L8.1, CTD-2324A24.2, RP11-232D9.4, CTC-394G3.1, HMGN1P16, OR51F1, OR7E4P, RP11-643A5.1, OR51F2, TRAJ31, AC002127.2, RP1-249C1.1, OR51G2, RP13-644M16.1, OR52A5, RP1-21P18.1, AC087392.1, CTB-186H2.2, MTND5P5, AP000889.2, TRAJ8,
SDAD1P3, ADAD1P2, OR14A16, AC136896.2, IGLVIV-59, OR51A5P, OR52J2P, OR51F3P, OR10K1, AC091069.1, RPL17P35, RP11-659P15.2, RP11-864G5.7, RP11-505P4.5, AF228730.8, OR51D1, OR10J9P, RP11-312A15.1, RP11-701P16.3, RP11-97F8.1, PSMB7P1, CTD-2533G20.1, OR51A4, RFC5P1, FMO7P,
RP11-290L1.7, RP11-1008M1.1, TRAJ40, XKRYP1, XKRYP2, RP3-388N15.2, DEFB107B, USP17L19, AC123900.2, RP11-111A24.2, RBPJP5, BRD7P6, RP11-386D6.3, RP11-366M4.19, AP006294.2, AC079907.1, YPEL5P1, OR51H1, MARK2P5, RP11-79J24.1, RP6-166C19.14, OR6K5P, RP11-374M1.7, RP11-61D1.3, PRNT,
MTND1P4, RP11-10E6.1, RP11-428G5.6, RP11-435I10.6, RP4-593A12.1, CTB-179I1.3, RPS19P6, OR51A8P, RP3-495O10.1, RP11-1396O13.14, RP11-349F21.1, DUTP3, HSD17B7P1, OR52E6, HNRNPDLP3, RP4-614C10.3, CTD-2027G2.1, OR51A3P, OR51A7, RBPJP7, RP11-244K5.7, RP11-185H22.1, RP11-485O14.1, RP11-983G14.2, RP11-93B21.1
